response to ketone
Canis lupus familiaris, Gene Ontology annotations

A response that results in a state of tolerance to ketone.

Identifier: GO:1901654
Parent terms: is a response to oxygen-containing compound
Child terms with annotated genes: response to progesterone (9); response to vitamin K (3); response to testosterone (2); response to prostaglandin E (12); response to cortisol (2); response to methylglyoxal (4); response to dexamethasone (6); response to prostaglandin D (2); response to rapamycin (1); response to fenofibrate (1); cellular response to ketone (33); response to differentiation-inducing factor 1 (1); response to dehydroepiandrosterone (1); response to 11-deoxycorticosterone (1); response to aldosterone (3); response to forskolin (7); response to phorbol 13-acetate 12-myristate (2)
Aspect: biological process
Evidence codes: IEA electronic annotation

Genes annotated directly (1):
- NR3C1 (nuclear receptor subfamily 3 group C member 1): involved in, IEA

Further genes annotated to more specific terms (53):
SLIT3, PCK1, PTGER4, STK39, ADAM15, CFTR, YAP1, CCL19, BGLAP, SLC12A3, SPHK2, AR, ANKRD13C, SCN11A, GATD1, PNKD, ABCB4, TFAP4, UBE3A, TGFB3, NKX3-1, PTGER2, ADCY6, AHR, KLF9,
HAGHL, PCK2, PTGDR, TGFB2, ABHD2, CCL21, GNAI1, SFRP1, GAS6, TGFB1, CASP9, LARP1, CCR7, EEF2K, WBP2, CSN1S1, HAGH, GNAQ, POSTN, TGFBR3, WNK4, ADCY3, VPS54, SLC5A5, ADCY5,
MIR342, AQP1, AKAP8
